Organism: Homo sapiens
Source: Gene Ontology annotations
Aspect: biological process
Evidence codes: TAS traceable author statement

Genes annotated directly (2):
- TGFB3 (transforming growth factor beta 3): involved in, TAS (happens during menstrual cycle phase) PMID:18039789
- TGFB2 (transforming growth factor beta 2): involved in, TAS (happens during menstrual cycle phase) PMID:18039789

GO term: uterine wall breakdown
The sloughing of the endometrium and blood vessels during menstruation that results from a drop in progesterone levels.
Identifier: GO:0042704
Parent terms: is a ovulation cycle process
